Relations of Homo sapiens CACNG5 in curated interaction databases, through Pathway Commons

CACNG5 interacts with ABT1 (IntAct/BioGRID) [PMID 28514442, 33961781]; ARHGEF39 (IntAct/BioGRID) [PMID 28514442, 33961781]; CEP78 (BioGRID) [PMID 33961781]; CISD3 (IntAct/BioGRID) [PMID 28514442, 33961781]; CSNK1D (IntAct/BioGRID) [PMID 28514442, 33961781]; CSNK1E (IntAct/BioGRID) [PMID 28514442, 33961781]; CSNK1G3 (IntAct/BioGRID) [PMID 28514442]; CTC1 (IntAct/BioGRID) [PMID 28514442, 33961781]; EPB41L3 (IntAct/BioGRID) [PMID 28514442, 33961781]; GRN (IntAct/BioGRID) [PMID 28514442, 33961781]; HELZ2 (IntAct/BioGRID) [PMID 28514442, 33961781]; LGALS3 (IntAct/BioGRID) [PMID 28514442, 33961781]; MBLAC2 (IntAct/BioGRID) [PMID 28514442, 33961781]; MCM10 (IntAct/BioGRID) [PMID 28514442, 33961781]; MIS18BP1 (IntAct/BioGRID) [PMID 28514442, 33961781]; OBSL1 (IntAct/BioGRID) [PMID 28514442, 33961781]; PIK3CB (IntAct/BioGRID) [PMID 28514442, 33961781]; PLD1 (IntAct/BioGRID) [PMID 28514442, 33961781]; PLD2 (IntAct/BioGRID) [PMID 28514442, 33961781]; POLRMT (IntAct/BioGRID) [PMID 28514442, 33961781]; RABEPK (IntAct/BioGRID) [PMID 28514442, 33961781]; RNF166 (IntAct/BioGRID) [PMID 28514442, 33961781]; SCAI (IntAct/BioGRID) [PMID 28514442, 33961781]; SGPL1 (IntAct/BioGRID) [PMID 28514442, 33961781]; SPAG9 (IntAct/BioGRID) [PMID 28514442, 33961781].
CACNG5 interacts with STN1 (IntAct/BioGRID) [PMID 28514442, 33961781]; THAP12 (IntAct/BioGRID) [PMID 28514442, 33961781]; TRRAP (IntAct/BioGRID) [PMID 28514442, 33961781]; TSR3 (IntAct/BioGRID) [PMID 28514442]; TTLL5 (IntAct/BioGRID) [PMID 28514442]; ZC3H3 (IntAct/BioGRID) [PMID 28514442, 33961781]; ZNF142 (IntAct/BioGRID) [PMID 28514442, 33961781]; ZNF267 (IntAct/BioGRID) [PMID 28514442, 33961781]; ZNF316 (IntAct/BioGRID) [PMID 28514442, 33961781]; ZNF324 (IntAct/BioGRID) [PMID 28514442, 33961781]; ZNF445 (IntAct/BioGRID) [PMID 28514442, 33961781]; ZNF574 (IntAct/BioGRID) [PMID 28514442]; ZNF770 (IntAct/BioGRID) [PMID 28514442, 33961781]; ZNF775 (IntAct/BioGRID) [PMID 28514442, 33961781]; ZNF865 (IntAct/BioGRID) [PMID 28514442, 33961781].